Organism: Bos taurus
Source: Gene Ontology annotations
Aspect: biological process
Evidence codes: IEA electronic annotation; ISS sequence or structural similarity

Genes annotated directly (3):
- DAGLB (diacylglycerol lipase beta): involved in, IEA
- PTGIS (prostaglandin I2 synthase): involved in, ISS
- TBXAS1 (thromboxane A synthase 1): involved in, IEA; ISS

Further genes annotated to more specific terms (58):
20ALPHA-HSD, ABCC10, ACOX1, AKR1B1, AKR1C3, AKR1C4, ALOX12, ALOX12B, ALOX12E, ALOX15, ALOX15B, ALOX5, ALOX5AP, ALOXE3, CD74, CPA1, CYP1B1, CYP2B39, CYP2B6, CYP2C23, CYP2C281, CYP2C282, CYP2C87, CYP2C88, CYP2D6,
CYP2E1, CYP2F1, CYP2U1, DAGLA, DPEP1, DPEP2, E1B8U6, EPHX1, GPX1, GPX4, GSTA1, HPGD, HPGDS, LOC132342107, LOC281806, LOC327709, LOC506594, LTA4H, LTC4S, MGST2, MGST3, PLA2G2F, PLA2G4A, PRXL2B, PTGDS,
PTGES, PTGES2, PTGES3, PTGR1, PTGR2, PTGS1, PTGS2, TNFRSF1A

GO term: icosanoid metabolic process
The chemical reactions and pathways involving icosanoids, any of a group of C20 polyunsaturated fatty acids.
Identifier: GO:0006690
Synonyms: eicosanoid metabolic process; eicosanoid metabolism; icosanoid metabolism
Parent terms: is a carboxylic acid metabolic process
Child terms with annotated genes: leukotriene metabolic process (11); prostanoid metabolic process (28); arachidonate metabolic process (32); lipoxygenase pathway (9); icosanoid biosynthetic process (18)
